Organism: Homo sapiens
Source: ChEA3 tissue library, cervix
Content: genes co-expressed with the factor in samples of this tissue

Co-expressed genes (300):
CFAP69, B4GALNT2, CCDC169, TIGD1, INTU, TRAPPC3L, EPPIN, CCDC122, STK33, SHC4, KDM5A, UNC80, CCDC144BP, ZNF37BP, ALMS1, AKR1B15, RP11-322D14.1, ATP10B, ARID2, VPS13B, CYB5R5, ANKHD1, PATE4, EFHC1, RP11-162A12.3,
APOL4, USP34, RP11-124L9.2, GADL1, POTEC, NSD1, KMT2C, SCAI, OTULIN, ZNF445, ZNF562, SHPRH, FAM228B, KANSL1, OPHN1, RPL7P14, CEP295, ERVW-1, ARL17A, SMAD2, ZNF780A, RP11-203I2.2, DELEC1, RP11-393I2.2, DDHD1,
RP11-453N18.1, RGR, LDHAL6CP, MAB21L3, AVL9, RPL7P21, MED13, SULT1C5P, PIK3C2A, ZNF471, BPTF, LPP, AP002962.1, DOCK5, AL354822.1, RANBP17, ZC3H11D, FGF13, B3GAT1, TOR1AIP2, NOPCHAP1, SPG11, RP11-241F15.3, REDIC1, HMGB1P23,
ATM, RPAP2, DDX18P5, NUDT13, RNF213, UBN2, CAPS2, PRSS48, SPTLC3, ANKRD36, VPS26BP1, TECRL, RGPD8, ZNF124, SCUBE3, REV3L, WASH5P, TMC2, GK5, TUT4, CENPP, ZNF415P1, INPP4A, ZSCAN30, TSEN2,
OR11A1, PHC3, SPDYE16, NFX1, MYCBP2, CLASP2, RP11-330C7.3, SCAF11, CCDC144A, RP11-749H20.3, ACSM2A, HNRNPMP1, TAS2R30, NF1, RP11-603K19.1, SFT2D2, RP11-475E11.2, CTD-2083E4.5, TMEM182, NXNL2, MON2, EFCAB6, NME9, TRPM7, ADAM32,
PRR14L, TNRC6B, ZNF587B, CEP192, SPATA12, CLN5, ZNF224, RP11-532F6.2, EDDM3CP, FRK, MED13L, PRKDC, PTPN2P1, ECHDC2, ORC4, SETD2, BIRC6, CHD2, RNF113B, ZBED6, MBTD1, TNPO1P1, KATNAL2, RP5-916O11.3, ZNF37A,
NBPF19, SZT2, RP11-484L7.2, RP11-216N14.7, EFCAB3, ERCC6L2, MPHOSPH9, RP11-274J7.3, NR2C2, MGA, SPICE1, LA16C-431H6.6, C2CD3, VPS13D, ANKRD36C, FANCB, KIAA0825, RP11-241F15.10, KIF24, CHD9, NANOGP1, PPARGC1A, AL023806.1, RP11-718B12.5, POLQ,
SMG1, QRSL1P3, FTH1P24, RP11-180P8.5, FNTA, RP11-420K10.1, CDC42P1, RNF138P1, CEP350, RP11-345I18.4, RP11-567O18.1, MEGF11, PUS7L, BLOC1S6, RP11-188C12.2, CPLANE1, MTRFR, CYP4A22, RP11-395P16.1, SLC16A4, RPL7L1P2, UBR2, AC073333.1, CTC-463N11.1, MTCYBP3,
ZNF460, RP11-201O14.1, XRRA1, CDKL5, FBXO15, SLC6A20, HELLS, SRD5A1, TAS2R4, SLC22A23, HIF1AN, RALGAPA1, POU5F1P5, RP5-966M1.4, SECISBP2, RP11-1070B7.3, AGO3, FAM241A, RP11-556O9.4, RP11-792A8.1, FBXL20, RPL31P58, SIAH3, PSMD10P1, TEAD1,
RP1-145M24.1, CCNT1, AC010240.2, SYNE2, TANC2, MRE11, SEC14L5, DMTF1, SF3A3P1, KDM4C, BRWD1, PDE10A, CYP46A1, AC024560.3, TAS2R18P, HECTD4, WHAMMP2, ANKRD61, NUTM2G, SREK1, KCTD4, MYLK3, MIPOL1, TCTN1, TUBB4BP2,
PFN1P2, RBM28, QSER1, KMT2A, RHEBP3, MLH3, CEP68, RP11-829H16.5, RP11-1264N5.1, POC1B, ZNF655, ZNF451, RP11-603J24.7, LARP4P, AC069063.2, MKLN1, DCAF13P2, GOLGA2P5, CHD6, RP11-107K17.2, AAK1, FCRL5, EEF1B2P7, OFD1P17, RIF1,
SUMO2P14, TARBP1, BDP1, ERVFRD-1, YAF2, EMSY, CCNJP2, GAPDHP39, POTEI, PHIP, RP11-775J23.2, DPP8, CFLAR, POU5F2, EIF3FP1, OLA1P3, UGGT2, DRC2, DDX18P1, AC026348.1, VWDE, AC011330.5, RP11-325L12.5, REV1, CEP295NL

Transcription factor: ASH1L (ASH1 like histone lysine methyltransferase)
